GO term: ketone biosynthetic process
Species: Pseudomonas aeruginosa PAO1
Database: Gene Ontology annotations
Description: The chemical reactions and pathways resulting in the formation of ketones, a class of organic compounds that contain the carbonyl group, CO, and in which the carbonyl group is bonded only to carbon atoms. The general formula for a ketone is RCOR, where R and R are alkyl or aryl groups.
Identifier: GO:0042181
Synonyms: ketone anabolism; ketone biosynthesis; ketone formation; ketone synthesis
Parent terms: is a ketone metabolic process; is a small molecule biosynthetic process
Child terms with annotated genes: menaquinone biosynthetic process (2); pyrroloquinoline quinone biosynthetic process (6); quinone biosynthetic process (17)
Aspect: biological process
Evidence codes: IEA electronic annotation

Genes annotated directly (1):
- ubiE (ubiquinone/menaquinone biosynthesis methyltransferase): involved in, IEA

Further genes annotated to more specific terms (23):
- PA5064 (hypothetical protein)
- PA0254 (hypothetical protein)
- PA3911 (hypothetical protein)
- PA5357 (hypothetical protein)
- PA3913 (protease)
- pqqF (coenzyme PQQ synthesis protein F)
- PA0333 (hypothetical protein)
- pqqA (coenzyme PQQ synthesis protein A)
- PA3912 (hypothetical protein)
- PA5289 (hypothetical protein)
- pqqE (coenzyme PQQ synthesis protein E)
- pqqC (pyrroloquinoline-quinone synthase)
- ubiH (2-octaprenyl-6-methoxyphenyl hydroxylase)
- PA5221 (2-octaprenyl-3-methyl-6-methoxy-1,4-benzoquinol hydroxylase)
- ubiG (ubiquinone biosynthesis O-methyltransferase)
- ubiB (ubiquinone biosynthetic protein UbiB)
- pqqD (coenzyme PQQ synthesis protein D)
- PA0655 (2-nonaprenyl-3-methyl-6-methoxy-1,4-benzoquinol hydroxylase)
- pqqB (coenzyme PQQ synthesis protein B)
- catB (muconate cycloisomerase I)
- PA5237 (3-octaprenyl-4-hydroxybenzoate carboxy-lyase)
- ubiA (4-hydroxybenzoate octaprenyltransferase)
- PA4178 (hypothetical protein)
